VU0238441
Homo sapiens, Probes & Drugs

Targets (4):
- CHRM1 (cholinergic receptor muscarinic 1): cellular pActivity 5.5
- CHRM2 (cholinergic receptor muscarinic 2): cellular pActivity 5.55
- CHRM3 (cholinergic receptor muscarinic 3): cellular pActivity 5.66
- CHRM5 (cholinergic receptor muscarinic 5): cellular pActivity 5.68
